# Midbrain reticular nucleus, retrorubral area

Organism: Mus musculus (genes given as human orthologs)
Source: Harmonizome dataset Allen Brain Atlas Adult Mouse Brain Tissue Gene Expression Profiles
Set type: tissue
Association: gene-tissue associations by differential expression of gene across tissues
Measurement: gene expression by in situ hybridization

High expression (210):
AWAT2, LOC100506944, MBD5, CYP2F1, PARD6A, DNAH8, GLTPD2, TEDDM1, PTGER2, PAX5, IPO11, SHD, LIX1, SLC4A9, KCNS3, PPIF, NAA50, SPEM1, ZNF707, HAUS6, AGK, MOB3A, DBX1, DSCC1, PLD2,
CHRNB3, PMS1, TMEM132C, PDCD2L, MBOAT1, OR52I2, BUD23, CLPTM1L, SLC13A1, SLC6A3, SLC35H1, PXMP2, PRDX2, AP2M1, VASH2, UBE3D, C19orf38, GUCY2C, LETM2, EIF3L, GIMAP6, NTSR1, OARD1, BLOC1S6, MRGPRF,
IGSF10, GJD3, SLC18A2, COLGALT2, ZNF420, ALDH1A1, GLYCTK, DLST, NECAP1, ABO, KLHL1, FOXA1, FCAMR, KIF15, EXD1, ADCY7, CD3G, EN1, CCDC70, SIMC1, SETD4, RGR, C14orf39, VMO1, PABPC4L,
PDCD1, WDR75, SPSB2, FAM135A, UGT2A3, WASF3, NFKBIB, COX7A2L, TNKS, CENATAC, KCND3, MED22, GPAA1, PRSS36, NPAS1, COASY, UTP11, MOAP1, NOP14, APEX1, PIGN, CCDC63, VWCE, CDC6, TEX35,
SNTG2, TTC23L, CAND1, RNASEH2B, COXFA4L3, RFT1, FOXA2, TYRP1, SLC37A2, SLC10A4, KLHL7, ACYP1, ATPSCKMT, SLC7A13, COXFA4L2, CAMSAP1, AGXT2, NTN1, KIF3A, SFTPD, HOXC11, MMP23B, BRI3BP, ANKRD34B, SPN,
CSTPP1, DECR1, ADGRE5, DPM2, DYNLT1, RBPJ, GPR82, SLFNL1, SLC39A4, MEA1, PPP3R2, VWDE, PLPP5, CRISP1, METTL13, OGDHL, ORMDL2, GBP6, E2F2, PTPRU, LRRC3B, SORD, LRRC69, DNAJC13, NKAIN4,
NANOS3, ICAM4, TSKS, KCNK5, RHBDL2, TMOD2, APOC4, DESI2, GSDME, PWWP2B, GATA3, HINT3, GCH1, IFFO2, C11orf86, ARMCX6, WDR25, PRAF2, NOTCH3, HSF2BP, ALDH5A1, FCHSD1, LRRC24, DDC, CAVIN4,
PLCXD3, ORC3, PRMT7, MPHOSPH9, GABRP, NOX3, UNC13C, NKAIN3, IL11RA, UBE2I, DRD2, PTP4A2, ACER2, RPS20, ANGPTL3, TLX1, ST6GALNAC1, GP6, IFNG, TOR1AIP2, TMEM80, FAM184A, TEX36, HSF5, AHNAK,
ELAVL2, EPS8L1, TCERG1, MOGS, VWC2L, APOH, XPO4, S100G, TMEM238, ANAPC1

Low expression (261):
HSCB, C12orf60, SLA2, RGSL1, GGPS1, TRIM50, JAM2, SLURP1, SRPK3, DPY19L2, TMEM204, CSTA, TRIP6, SYCE1, PRKCQ, MYO1H, GTF3A, GALNT7, SHPK, IL21R, TMEM52, C7orf25, HOXB3, BRD10, AOC3,
GRM2, TMEM114, TIGD4, COX18, HOXD13, PCDHGB2, STRC, MAP2K2, FILIP1, MCM4, P2RX2, ITLN1, ERBIN, THEMIS, LY96, FGF17, UTP25, PRSS38, SRMS, TAS2R41, LEFTY2, KCNB2, CNOT8, GNRH1, CATSPER1,
RTP2, CLEC4A, SLC5A9, GPRC5A, GCFC2, ID2, OR9Q1, USP46, POPDC1, C20orf173, PRKD1, MFRP, C1orf210, MIER3, SRSF11, GATA6, KCNK4, TCTN2, DDX3Y, FXYD1, PSMD8, HSD17B14, FEZF1, ZNF503, KRT28,
RNF41, ALKBH4, G2E3, IQCF5, DTX2, ADAMTS15, CKAP2L, MYOD1, GHRH, C10orf90, FARP1, FMN1, CIB1, APEX2, CFAP251, OR1L6, ADAM11, CTSG, TNS4, JUND, HERPUD2, ZDHHC23, HOXB9, LIPN, PPP1R15B,
ST6GALNAC4, PRAP1, RHOC, SELENON, TGFB2, C6orf15, SLC35D1, PGGT1B, OR51A7, CACNA2D4, ITGA8, GOLGA4, EFHC1, HTR7, SLC2A9, ARID5A, MIDN, RHBG, CLEC16A, ELF4, CORIN, RALGAPB, FGF2, UMOD, MALL,
USP53, SH2D7, KDM4D, NT5DC2, TAS2R31, TM2D2, SAPCD2, GOLGA7B, SPMIP8, MOV10L1, EFHC2, CEP20, WFDC5, PRKD2, FSIP1, ZDHHC18, WNT7A, TRAPPC3L, DNHD1, DTWD1, CEP112, CCDC180, HIVEP3, CD72, DEFB116,
AICDA, TPH1, DHRS9, GPR149, TAAR5, MGAT4B, C1orf74, PPIL6, ACAP3, POLR2G, LOC102288414, COL27A1, SLAMF9, RFC5, IFNE, CD84, SPTB, BOC, TRMT9B, IL6, FJX1, TRARG1, TRDMT1, POLQ, CWH43,
GZMA, VSIG10, FRAS1, SPINDOC, TMEM236, RDM1, KRT84, USP16, RELN, PLXND1, C1orf53, CST11, SETBP1, CYTIP, DNMT3L, TNFSF8, MPHOSPH10, COQ8B, ANKRD1, DPYD, SP7, PAG1, OR56A4, EXOC5, PCIF1,
ASPM, RMND5B, SPATA25, ANKRD34A, ADAMTS8, SLC25A38, SIRPB1, KLF11, EEF2KMT, SLC12A1, FGD5, KATNBL1, BTBD3, ZAN, TMED6, BCORL1, MUC20, ESPNL, TAF9B, IL20RA, CABYR, GRIN3B, PTH1R, MYBPC1, IL5,
CTDSP1, CEBPE, IGSF5, ZNF362, FAM162B, UNC93A, COQ8A, LIPG, NOTCH4, CDK5, PUS3, ABHD2, TMEM168, FCGR1A, KRT4, SLC16A10, HPS4, KRT17, KPNA7, TOP2B, FCER1G, OR10P1, ITPR3, DRC11, CNKSR2,
MXD1, ZPBP, DYDC1, GPR142, MCM6, GLT6D1, MCTP1, KRT35, ING2, SPMAP2L, ZNF148
